Rho guanyl-nucleotide exchange factor activity (GO:0005089)
Drosophila melanogaster, FlyEnrichr library GO Molecular Function 2018

Set type: genes annotated to a Gene Ontology molecular function

Genes (27):
cyst, RhoGEF2, Sos, spg, pbl, Zir, Ziz, CG30440, CG43658, CG30456, RhoGEF3, GEFmeso, CG43102, trio, Vav, Exn, RhoGAP1A, mbc, CG42674, sif, aru, RhoGEF4, PsGEF, RhoGEF64C, Pura,
Cdep, CG15611
